# UV protection

Organism: Homo sapiens
Source: Gene Ontology annotations
Aspect: biological process
Evidence codes: IDA direct assay; IMP mutant phenotype; ISS sequence or structural similarity; TAS traceable author statement

Any process in which an organism or cell protects itself from ultraviolet radiation (UV), which may also result in resistance to repeated exposure to UV.

Genes annotated directly (9):
- MC1R (melanocortin 1 receptor): involved in, TAS PMID:7581459
- XPA (XPA, DNA damage recognition and repair factor): involved in, IDA PMID:1601884; IMP PMID:1601884
- ALDH3A1 (aldehyde dehydrogenase 3 family member A1): involved in, IDA PMID:17158879
- MFAP4 (microfibril associated protein 4): involved in, IDA (occurs in skin of body; part of cellular response to UV-B) PMID:22355679
- SCARA3 (scavenger receptor class A member 3): involved in, TAS PMID:9580669
- GPX1 (glutathione peroxidase 1): involved in, IMP PMID:17097614
- FEN1 (flap structure-specific endonuclease 1): involved in, TAS PMID:8007985
- CAT (catalase): involved in, IMP PMID:16644728; IMP PMID:17053817
- SDF4 (stromal cell derived factor 4): involved in, ISS PMID:18355758

Identifier: GO:0009650
Synonyms: ultraviolet protection
Parent terms: is a response to UV
